# sensitive to rotenone

Organism: Schizosaccharomyces pombe
Source: PomBase single-locus phenotype annotations

A phenotype observed in the vegetative growth phase of the life cycle in which cells show increased sensitivity to rotenone. Cells stop growing (and may die) at a concentration of rotenone that allows wild type cells to grow.

Genes whose perturbation gives this phenotype (2):
- pka1 (cAMP-dependent protein kinase catalytic subunit Pka1): pka1delta (deletion, cell growth assay) PMID:20655879
- pmk1 (MAP kinase Pmk1): pmk1delta (deletion, cell growth assay) PMID:20655879

Identifier: FYPO:0003894
Synonyms: hypersensitive to rotenone; sensitive to rotenone during vegetative growth
Parent terms: is a increased sensitivity to chemical during vegetative growth
